# ropinirole

Organism: Homo sapiens
Source: DrugCentral

Targets (13):
- DRD1 (dopamine receptor D1): pKi 4.49; gpcr
- DRD2 (dopamine receptor D2): agonist; mechanism of action; pKi 8.14; gpcr
- HTR1A (5-hydroxytryptamine receptor 1A): pKi 6.54; gpcr
- HTR2A (5-hydroxytryptamine receptor 2A): pEC50 6.85; gpcr
- HTR7 (5-hydroxytryptamine receptor 7): pKi 5.82; gpcr
- DRD4 (dopamine receptor D4): agonist; pKi 6.07; gpcr
- HTR2B (5-hydroxytryptamine receptor 2B): pKi 5.42; gpcr
- DRD5 (dopamine receptor D5): pKi 4.38; gpcr
- ADRA2B (adrenoceptor alpha 2B): pKi 6.12; gpcr
- ADRA2C (adrenoceptor alpha 2C): pKi 5.92; gpcr
- HTR1D (5-hydroxytryptamine receptor 1D): pKi 5.86; gpcr
- ADRA2A (adrenoceptor alpha 2A): pKi 5.73; gpcr
- DRD3 (dopamine receptor D3): agonist; pKi 7.43; gpcr
